Organism: Danio rerio
Source: Gene Ontology annotations
Aspect: molecular function
Evidence codes: IBA biological aspect of ancestor; IEA electronic annotation

Genes annotated directly (2):
- uap1: enables, IEA; IBA
- uap1l1: enables, IBA

GO term: UDP-N-acetylglucosamine diphosphorylase activity
Catalysis of the reaction: N-acetyl-alpha-D-glucosamine 1-phosphate + UTP = diphosphate + UDP-N-acetyl-alpha-D-glucosamine.
Identifier: GO:0003977
Synonyms: UDP-N-acetylglucosamine pyrophosphorylase activity
Parent terms: is a uridylyltransferase activity
